Organism: Xenopus tropicalis
Source: Gene Ontology annotations
Aspect: biological process
Evidence codes: ISS sequence or structural similarity

Genes annotated directly (1):
- melk (maternal embryonic leucine zipper kinase): acts upstream of or within, ISS

Further genes annotated to more specific terms (3):
cep120, dct, akna

GO term: neural precursor cell proliferation
The multiplication or reproduction of neural precursor cells, resulting in the expansion of a cell population. A neural precursor cell is either a nervous system stem cell or a nervous system progenitor cell.
Identifier: GO:0061351
Parent terms: is a cell population proliferation
Child terms with annotated genes: neuroblast proliferation (2); cell proliferation in forebrain (3)
